Organism: Homo sapiens
Source: ChEA3 tissue library, heart
Content: genes co-expressed with the factor in samples of this tissue

Co-expressed genes (300):
LRRC61, RPL8, NELFA, TELO2, SF3A2, WDR18, NT5C, CHTF18, STRN4, NYAP1, TRIM28, GTPBP3, SCRIB, DHX34, KMT5C, RHOT2, SARS2, DCAF15, XAB2, PAGR1, RTN4R, PRKAR1B, FBXO46, ERF, MAP1S,
LMNB2, TRAF2, SLC25A6, N4BP3, SNRPA, LRRC75B, TRABD, UBE2O, THOC6, PRKCZ, ACD, LRFN4, TCF3, SEMA4C, NELFB, SMARCB1, OGDHL, GET4, MTFP1, PIAS4, SAMD1, RNF44, NOC2L, AKAP17A, SHC2,
TULP1, TMC6, CPSF1, PALD1, POLDIP3, GPC2, IER2, PAK4, COL9A3, REXO1, MLST8, TEDC2, PNKP, RCOR2, IRF2BPL, RTKN, CORO7, SLC26A6, RABL6, MIIP, ZNF581, ZNF787, ALYREF, RPS6KA1, CCAR2,
POU3F1, VARS2, RAB40C, TRAPPC6A, SART1, POLRMT, EIF3G, BACC1, RNPS1, ZC3H3, SNRPB, ADAT3, PUF60, LYPLA2, LTK, SCT, MVB12A, DHDH, TRAP1, LAGE3, CNPY3, BAG6, SPATC1L, CYP11A1, CDC42BPG,
TAF6, PTDSS2, TBL3, BRSK1, DPF1, PRXL2B, KCNQ2, MAP2K2, CLDN6, AAMP, RHBDL1, ARHGAP39, INPP5E, FKBP8, CHERP, PRKD2, MRPS26, FXYD7, R3HDM4, SPOUT1, EFNA3, NHP2, SOX12, RPL29, SCAF1,
CLASRP, SYNGR3, ALDH16A1, NR2F6, ID3, PTOV1, LLGL2, RUVBL2, SLC25A5, PABPN1, RPL18, ZNF775, YBX2, MIB2, EFNA2, MED22, FZD9, INTS1, HDHD5, KREMEN2, BRAT1, PRRC2A, DKKL1, MATCAP1, LIG1,
H2AX, PFAS, DDX54, PKMYT1, LSM4, KIF26A, SLC27A3, GRIK5, BOD1, KATNB1, PPP1R26, RHBDD3, CXXC1, MRPS34, AGER, AGAP3, ATG4B, BOP1, BCAR1, HDAC5, RBM42, PDE6G, ARVCF, TTBK1, TMEM9,
DDIT4, PRX, PHRF1, COL20A1, CERS1, SLC2A1, FBL, XRCC3, RPL35, LRCH4, TMEM74B, ATAD3A, MEX3D, PRR5, SULT4A1, KMT2B, RASSF7, COL18A1, CTB-50L17.10, DHRS13, XKR8, CRMP1, LINGO1, ARHGAP45, GDF1,
TTLL12, KIF22, TIMM17B, PBX4, NUP62, BCL2L12, TGIF2, FAAH, NPM3, AKAP8L, KAT2A, CDC20, PRPF6, TEDC1, ADCK5, ARMC6, LMTK3, NME4, DUS3L, RPS2, LPAR2, ELMO3, TBCD, SURF2, C1orf159,
UBALD1, PFKL, PCED1A, PCGF2, KIF1A, RCE1, EHMT2, TPRN, GTF2H4, KHSRP, GPS1, CHCHD6, LSR, PODXL2, ZMYND19, DNPH1, WDR5, PEMT, DHX30, ZNF74, PAFAH1B3, B4GALNT4, DEAF1, LSM2, PPP1R37,
STMN3, TSTD1, CACNA1H, GIGYF1, DDX41, JPH4, TRMU, DUSP5, E2F1, FAAP100, DOT1L, KIRREL2, FSCN1, RGL2, NCKIPSD, EBF4, SGSM3, MRPL28, MATK, SSBP4, ZNF598, CCDC120, APEH, HSPBP1, ARHGEF1,
OTUB1, ZNF496, CD2BP2, PATZ1, SLC25A39, DLG4, INTS15, KLF16, KIFC1, CTBP1, MPND, NAT14, UBE2C, SLC75A1, GPR3, PRRT2, SYNGAP1, KIF21B, PAXX, CDC34, LRRC14, KCNN1, SIN3B, PGAP3, RPS2P5

Transcription factor: SOX8 (SRY-box transcription factor 8)
